cell cycle: g2/m checkpoint
Homo sapiens, Harmonizome dataset Biocarta Pathways

Link: http://cgap.nci.nih.gov/Pathways/BioCarta/h_g2Pathway
Set type: pathway
Association: protein-pathway associations from curated pathways
Measurement: association by literature curation

Genes (22):
ATM, ATR, BRCA1, CCNB1, CDC34, CDK1, CDKN1A, CDKN2D, CHEK1, CHEK2, EP300, GADD45A, MDM2, MYT1, PI4KA, PRKDC, RASGRF1, RPS6KA1, SFN, TP53, WEE1, YWHAH
